regulation of peptide transport (GO:0090087)
Caenorhabditis elegans, WormEnrichr library GO Biological Process AutoRIF Predicted zscore

Set type: genes predicted for the term from their co-expression with genes already linked to it

Genes (200):
abts-3 acy-1 aex-3 arrd-17 atgp-1 avr-14 B0198.3 bam-2 bug-1 C02B10.3 C11E4.6 C26D10.6 C29H12.6 C35E7.4 cab-1 cah-6 cal-4 camt-1 ccb-1 cdk-14 cdka-1 cest-19 cfi-1 che-12 cka-2
ckr-2 clip-1 cmk-1 cpna-5 ctbp-1 cutl-26 daf-19 daf-5 dep-1 dgk-1 dgk-5 DH11.5 dlk-1 dmsr-1 dop-5 dyc-1 dyn-1 egl-19 egl-2 egl-30 egl-44 egl-8 exc-5 exc-7 exp-2
F10E7.9 F21D12.3 F26F12.3 F28E10.1 F32B5.7 F33G12.6 F42C5.9 F54E4.3 fmil-1 frm-3 gar-2 gar-3 gbb-1 gbb-2 gid-2 glc-3 gpa-7 gpcp-1 H01G02.3 H10E21.5 hda-4 hif-1 hlh-30 ida-1 ilcr-1
inx-1 jip-1 jnk-1 jph-1 K02A6.3 K05F1.6 K09F5.6 kcnl-1 kin-1 kin-2 kin-29 klc-2 lad-2 ldb-1 lec-3 lev-10 lgc-39 lim-9 lin-14 lin-2 lin-59 M02E1.1 M03C11.1 madd-4 mapk-15
marc-5 max-1 mfsd-6 mig-39 miz-1 mpz-1 ncx-4 nep-11 nep-21 nep-26 nhr-1 nhr-3 nhr-40 nlp-8 nlr-1 nrsn-1 nrx-1 nssp-60 nssp-70 olrn-1 pde-1 pde-4 pdfr-1 pef-1 pitp-1
plc-1 plx-2 ptl-1 ptp-1 ptp-3 qui-1 R05G6.10 rab-3 rbf-1 rgs-6 rhgf-1 rig-3 rpy-1 sad-1 saeg-1 seb-3 sem-4 sipa-1 slo-1 sng-1 snt-4 soc-2 sol-1 spv-1 sto-2
syd-1 syg-1 T12A7.2 T13H5.1 T14B1.1 T28D6.4 tag-180 tax-6 tbc-16 tom-1 tpa-1 trk-1 twk-17 tyra-3 unc-1 unc-10 unc-103 unc-13 unc-14 unc-16 unc-18 unc-2 unc-36 unc-41 unc-43
unc-49 unc-53 unc-58 unc-64 unc-7 unc-73 unc-79 unc-80 unc-9 vab-3 W03G11.4 W05H12.1 W06H8.6 Y43F8C.3 Y54G2A.26 Y64G10A.7 Y73F8A.5 Y97E10AR.1 Y9C2UA.1 zag-1 ZC581.9 zfh-2 zfp-1 ZK265.7 ZK287.1
